Transcription factor: ZNF77 (zinc finger protein 77)
Species: Homo sapiens
Database: ChEA3 tissue library, cervix
Content: genes co-expressed with the factor in samples of this tissue

Co-expressed genes (300):
SIRT4, FYN, VCF1, RPL36AP43, CIAO1, AC004967.7, CCNE1, MAPK4, AUH, DNAJC6, PTGES3L-AARSD1, VN1R81P, HOXD11, MCIDAS, ATG16L1, C9orf40, ZSCAN21, AC006978.6, ZIC5, ZSCAN32, PRSS16, USP2, HSBP1L1, GORAB, RP11-577H5.1,
TFG, CSAG4, C6orf136, GOLGA8UP, DMAP1, PAGE1, C20orf202, OVGP1, METAP1D, S1PR5, RP11-381E24.1, FOXA1, COQ2, LYG1, BPIFA2, PEX5, DNMT3B, HOXC6, MINAR1, CFAP298, FRAT2, NUDT17, MCAT, QRICH1, MTNAP1,
SH3GL2, RPRM, ISCU, WASF1, MLF2, ISM1, OTX1, ATP6V1G2, CACNG3, TAF5, CNOT11, RRP1B, FKBPL, PSD2, HOMER2P1, ZNF212, PDXP, INO80B, CFL1P5, HOXC4, TMEM177, NIPSNAP1, BCL6B, TUBBP10, RP5-1052I5.2,
RP11-251G23.2, TFAP2A, DDX23, PDHA1, WDR43, RP5-862P8.2, HOXC9, NHLH1, MRPS5, ZNF202, RP11-500M8.7, PRDM10, DUSP16, CTD-3199J23.6, ZBTB49, SOHLH2, TCEA1P2, PLEKHA8P1, RPL5, MAGEA12, HOXC13, FUBP1, DCAF6, AC016717.1, TSEN54,
GNL3LP1, EMC6, PFDN6, NLGN4X, FAM229A, RNF214, AC003006.7, MNX1, FXR2, ISL2, ADCY10, MTFR1, CH507-396I9.7, NCAM2, MKRN4P, IGHV3-42, BRINP3, EID2, NELFCD, SUPV3L1, PACC1, SYNGR3, HEY2, CCDC51, HOXD4,
FAM24B, CCNO, IPPK, UNC119, HNRNPA1P59, SFXN4, CBX8, CD70, CDYL, RHOV, ZIC2, RAET1K, LRRC46, SH3BGR, ABHD6, MICB, AMIGO1, ARHGAP21, NCBP2AS2, MKRN2, CHCHD6, RSAD1, HARS2, BARX1, RP11-562I5.2,
TBC1D22B, LRFN1, INPP5J, TRAP1, CCDC43, CXorf58, ENOX1, OR1F12P, HOXD8, TLCD4-RWDD3, USP39, RP11-352E6.2, KIF2C, STOX2, AL034550.1, SNX19P3, EEF1A1P30, CCDC116, POLDIP3, RP11-446E24.4, KCTD2, AC009065.1, RP4-734P14.4, ERG, WDCP,
MMP15, ADAMTSL5, PHF23, PABIR1, PALMD, IGLV5-52, CDC25A, RP11-26J3.4, SLC35E1P1, FAM78A, CAMKMT, POLRMTP1, GART, CTC-554D6.1, RP11-313M3.1, PRELID1P1, EIF3D, PDCD2L, RAVER2, DNAJA3, DAXX, CXXC1, MTERF2, AK2, SYCE3,
ALG3, CH507-9B2.2, RP11-111H13.1, EFNA2, CTD-2410N18.5, DLX4, ZDHHC3, HEY1, MRPL34, PARS2, TEAD4, BPIFB4, CCDC169-SOHLH2, NDUFB10, DLX3, TRIM6-TRIM34, DUSP5P1, GPR37, EIF2B1, RDH14, PDHX, ZGLP1, SYT7, NKX2-8, NDUFS2,
CHCHD4, LAMA1, NSMCE4A, WBP11, MKRN1, TEX56P, ZNF691, NFYAP1, PSEN2, COPRS, RP11-80H5.5, SLC25A28, NPRL2, CHAD, PRELID3B, SYPL2, ZNF749, PPIAP22, PA2G4, RP11-411B6.6, TGFBRAP1, ZXDA, TPD52L1, NFRKB, TMEM147,
MTERF3, HUS1B, DRC4, RABEP1, SMIM10, LSM2, PRG2, SRSF1, CCDC137, ZG16B, CRYGS, RPS16P9, DENND11, ELL3, P2RX5, PLIN1, PRTN3, PMS2P4, FBXO7, RP11-216L13.17, DSCR8, RTN4R, HPD, DISP1, GCSH,
RPLP2P1, NMT1, RTN4RL2, GEMIN8P4, CTA-246H3.11, NKX2-1, DLG2, SNCG, ABCC11, RPS11, SRIP3, SLC16A6P1, MIEF1, POMGNT2, ATP6V0C, ACOT2, NICOL1, RP11-15K19.2, PCBD1, CSAG1, DRD4, MT-ND4, CDH10, KLF18, B4GALT3
